Organism: Homo sapiens
Source: miEAA, NPInter precursor

microRNAs (1):
- hsa-mir-6838

microRNA set: NONHSAG055370
